developmental growth involved in morphogenesis (GO:0060560)
Homo sapiens, miEAA, GO Annotations indirect mature

microRNAs (77):
- hsa-miR-532-3p
- hsa-miR-548f-5p
- hsa-miR-7854-3p
- hsa-miR-3150b-3p
- hsa-miR-4728-5p
- hsa-miR-6780a-5p
- hsa-miR-6790-3p
- hsa-miR-19a-3p
- hsa-miR-940
- hsa-miR-30b-3p
- hsa-miR-4689
- hsa-miR-1468-3p
- hsa-miR-23b-5p
- hsa-miR-4685-5p
- hsa-miR-6808-5p
- hsa-miR-378a-5p
- hsa-miR-6785-5p
- hsa-miR-6893-5p
- hsa-miR-6849-5p
- hsa-miR-125a-3p
- hsa-miR-3689b-3p
- hsa-miR-6821-3p
- hsa-miR-3689c
- hsa-miR-19b-3p
- hsa-miR-4747-5p
- hsa-miR-3681-5p
- hsa-miR-7150
- hsa-miR-7106-5p
- hsa-miR-5196-5p
- hsa-miR-548x-5p
- hsa-miR-6815-5p
- hsa-miR-149-3p
- hsa-miR-4736
- hsa-miR-3689d
- hsa-miR-6865-5p
- hsa-miR-4710
- hsa-miR-2116-3p
- hsa-miR-6848-3p
- hsa-miR-6883-5p
- hsa-miR-4698
- hsa-miR-6837-5p
- hsa-miR-6799-5p
- hsa-miR-764
- hsa-miR-548g-5p
- hsa-miR-4784
- hsa-miR-548aw
- hsa-miR-1228-3p
- hsa-miR-6886-5p
- hsa-miR-9500
- hsa-miR-1273h-5p
- hsa-miR-6858-5p
- hsa-miR-150-5p
- hsa-miR-23a-5p
- hsa-miR-548aj-5p
- hsa-miR-6747-3p
- hsa-miR-3934-5p
- hsa-miR-6134
- hsa-miR-335-5p
- hsa-miR-4764-5p
- hsa-miR-4713-5p
- hsa-miR-4763-3p
- hsa-miR-7113-5p
- hsa-miR-6851-5p
- hsa-miR-4722-5p
- hsa-miR-640
- hsa-miR-6843-3p
- hsa-miR-3691-5p
- hsa-miR-873-5p
- hsa-miR-1207-5p
- hsa-miR-6779-5p
- hsa-miR-4433b-3p
- hsa-miR-3689a-3p
- hsa-miR-3714
- hsa-miR-6879-5p
- hsa-miR-765
- hsa-miR-6871-5p
- hsa-miR-4632-3p
